# regulation of cellular component size

Organism: Xenopus laevis
Source: Gene Ontology annotations
Aspect: biological process
Evidence codes: IEA electronic annotation

A process that modulates the size of a cellular component.

Genes annotated directly (2):
- add1.S (adducin 1 S homeolog): acts upstream of or within, IEA
- add1.L (adducin 1 L homeolog): acts upstream of or within, IEA

Further genes annotated to more specific terms (72):
- abitram.S (actin binding transcription modulator S homeolog)
- aqp4.L (aquaporin 4 L homeolog)
- arpc5.L (actin related protein 2/3 complex subunit 5 L homeolog)
- arpc5l.L (actin related protein 2/3 complex subunit 5-like L homeolog)
- arpc5l.S (actin related protein 2/3 complex subunit 5-like S homeolog)
- baiap2l1.L (BAI1 associated protein 2 like 1 L homeolog)
- baiap2l1.S (BAI1 associated protein 2 like 1 S homeolog)
- capza1.L (capping actin protein of muscle Z-line subunit alpha 1 L homeolog)
- capza2.L (capping actin protein of muscle Z-line subunit alpha 2 L homeolog)
- capza2.S (capping actin protein of muscle Z-line subunit alpha 2 S homeolog)
- capzb.L (capping actin protein of muscle Z-line subunit beta L homeolog)
- capzb.S (capping actin protein of muscle Z-line subunit beta S homeolog)
- cdh2.L (cadherin 2 L homeolog)
- clns1a.L (chloride channel, nucleotide-sensitive, 1A L homeolog)
- clns1a.S (chloride channel, nucleotide-sensitive, 1A S homeolog)
- cyfip1.L (cytoplasmic FMR1 interacting protein 1 L homeolog)
- cyfip2.S (cytoplasmic FMR1 interacting protein 2 S homeolog)
- cyria.L (CYFIP related Rac1 interactor A L homeolog)
- cyria.S (CYFIP related Rac1 interactor A S homeolog)
- cyrib.L (CYFIP related Rac1 interactor B L homeolog)
- fchsd1.S (FCH and double SH3 domains 1 S homeolog)
- fgf13.L (fibroblast growth factor 13 L homeolog)
- gsn.L (gelsolin L homeolog)
- gsn.S (gelsolin S homeolog)
- hip1.S (huntingtin interacting protein 1 S homeolog)
- hip1r.L (huntingtin interacting protein 1 related L homeolog)
- hip1r.S (huntingtin interacting protein 1 related S homeolog)
- jup.S (junction plakoglobin S homeolog)
- kank1.L (KN motif and ankyrin repeat domains 1 L homeolog)
- kank1.S (KN motif and ankyrin repeat domains 1 S homeolog)
- kank2.L (KN motif and ankyrin repeat domains 2 L homeolog)
- kank2.S (KN motif and ankyrin repeat domains 2 S homeolog)
- kank3.L (KN motif and ankyrin repeat domains 3 L homeolog)
- kank3.S (KN motif and ankyrin repeat domains 3 S homeolog)
- kank4.L (KN motif and ankyrin repeat domains 4 L homeolog)
- kank4.S (KN motif and ankyrin repeat domains 4 S homeolog)
- lamtor5.S (late endosomal/lysosomal adaptor, MAPK and MTOR activator 5 S homeolog)
- lmod1.S (leiomodin 1 S homeolog)
- lmod2.L (leiomodin 2 L homeolog)
- lmod2.S (leiomodin 2 S homeolog)
- lmod3.L (leiomodin 3 L homeolog)
- lmod3.S (leiomodin 3 S homeolog)
- lrrc8e.L (leucine rich repeat containing 8 VRAC subunit E L homeolog)
- mtor.L (mechanistic target of rapamycin kinase L homeolog)
- nck1.L (NCK adaptor protein 1 L homeolog)
- nck1.S (NCK adaptor protein 1 S homeolog)
- nck2.L (NCK adaptor protein 2 L homeolog)
- nck2.S (NCK adaptor protein 2 S homeolog)
- pfn2.L (profilin 2 L homeolog)
- plxna3.L (plexin A3 L homeolog)
- plxna4.L (plexin A4 L homeolog)
- plxna4.S (plexin A4 S homeolog)
- sptb.L (spectrin beta, erythrocytic L homeolog)
- sptbn1.L (spectrin, beta, non-erythrocytic 1 L homeolog)
- sptbn2.L (spectrin, beta, non-erythrocytic 2 L homeolog)
- sptbn4.L (spectrin, beta, non-erythrocytic 4 L homeolog)
- ssh1.L (slingshot protein phosphatase 1 L homeolog)
- ssh2.L (slingshot protein phosphatase 2 L homeolog)
- ssh3.L (slingshot protein phosphatase 3 L homeolog)
- tmod1.L (tropomodulin 1 L homeolog)
- tmod2.L (tropomodulin 2 L homeolog)
- tmod3.L (tropomodulin 3 L homeolog)
- tmod3.S (tropomodulin 3 S homeolog)
- tmod4.L (tropomodulin 4 L homeolog)
- tmod4.S (tropomodulin 4 S homeolog)
- twf1.L (twinfilin actin binding protein 1 L homeolog)
- twf1.S (twinfilin actin binding protein 1 S homeolog)
- twf2.L (twinfilin actin binding protein 2 L homeolog)
- twf2.S (twinfilin actin binding protein 2 S homeolog)
- wnk3.S (WNK lysine deficient protein kinase 3 S homeolog)
- XB5901009.L (uncharacterized XB5901009 L homeolog)
- XB5993457.S (provisional ortholog of aquaporin 4 S homeolog)

Identifier: GO:0032535
Parent terms: is a cellular component organization; is a regulation of anatomical structure size
Child terms with annotated genes: regulation of cell size (14); regulation of actin filament length (58)
